# Proliferating epithelial cell, Stomach, Gastric Cancer

Organism: Mus musculus
Source: CellMarker 2.0
Tissue: Stomach
Condition: Gastric Cancer

Marker genes (1):
- Mki67 (antigen identified by monoclonal antibody Ki 67): experiment (PMID 33797756)

Cell Ontology: CL:0000066
Papers: Modelling hereditary diffuse gastric cancer initiation using transgenic mouse-derived gastric organoids and single-cell sequencing. The Journal of pathology 2021 (PMID 33797756)
